# FOSL2 (FOS like 2, AP-1 transcription factor subunit) (part 2 of 3)

Organism: Homo sapiens
Source: UniBind robust binding sites
Method: ChIP-seq peaks with a well-placed motif match, within 1000 bases of a transcription start site; from most of the collection's experiments

Genes with a site, most supported first, continued:
FCRLB, RASAL2-AS1, ENSG00000289432, LAMC2, RAB29, AC119673.1, AC244034.2, AL023754.2, RPS6KC1, CNIH4, LBR, LEFTY1, SNAP47, RN7SKP276, DISC1, GNG4, LYST, ENSG00000229291, WDR37, ENSG00000289994, ENSG00000289934, MAP3K8, ENSG00000233387, CREM, AL392046.1,
PHYHIPL, EGR2, MYPN, HK1, AIFM2, ENSG00000289592, MRPS16, ENSG00000227540, IDE, KIF11, ENSG00000228169, TIAL1, AL731566.3, ENSG00000288757, AL589787.2, LINC00601, C10orf90, RNU7-50P, RHOG, CAVIN3, ENSG00000255159, LOC101928008, GTF2H1, LDHA, ENSG00000255270,
AL135934.1, LOC101928894, AC021573.1, CNOT12, AP003064.2, AP5B1, C11orf86, ENSG00000260877, LINC02747, ARAP1-AS2, ENSG00000256098, GDPD5, MAML2, MMP7, NNMT, PHLDB1, MIR3649, LINC00940, GAPDH, LRRC23, ENSG00000111671, RPL13P5, RPS20P28, CLEC2B, ENSG00000244573,
FGD4, SMAGP, MYG1, SLC16A7, LOC100419700, RPSAP52, AC025423.1, TBC1D15, NAP1L1, ENSG00000266923, RN7SKP11, NT5DC3, ENSG00000257327, CRY1, AC078929.1, AC009731.1, NOS1, RPLP0, RNF34, AC068790.2, AC068790.5, MIR5188, ACIN1, C14orf119, CIDEB,
LTB4R2, AP4S1, BAZ1A-AS1, MIR4503, AL121790.2, RN7SKP193, FRMD6, PALS1, ENSG00000258623, TTC9, TTC9-DT, ENSG00000259115, PAPLN, BBOF1, ENTPD5, GPATCH2L, AC016526.4, TDP1, LOC124903422, SPRED1, EIF2AK4, SPTBN5, LOC105370792, FRMD5, DUOXA1,
SPPL2A, ARPP19, AC018904.2, ENSG00000240163, MAP2K1, AAGAB, IQCH, STRA6, ARID3B, PPCDC, MIR549A, SAXO2, CPEB1-AS1, LINC01585, ENSG00000289017, ENSG00000258754, TRIDDENT, ENSG00000260350, MIR365A, MAZ, AC009133.4, ENSG00000238045, LOC100421259, AP1G1, ATXN1L,
ENSG00000280280, MIR6864, MIR6865, CD68, SOX15, ZNF18, ENSG00000289910, LINC02093, ENSG00000263370, ENSG00000278977, CCL7, GRB7, NBR1, ENSG00000279602, AC005180.2, ENSG00000289729, ENSG00000263293, OSBPL7, ENSG00000250282, COL1A1, MTMR4, ENSG00000289147, PSMC5, FTSJ3, ENSG00000289587,
ARSG, RECQL5, SAP30BP, HGS, ARL16, ENSG00000177337, AFG3L2, GAREM1, LOC112268208, MOCOS, ATP8B1-AS1, ADNP2, MISP, CIRBP, DOT1L, RNU6-993P, ENSG00000267582, CYP4F3, EPS15L1, ELL, HOMER3, ENSG00000269019, SBSN, HSPB6, PROSER3,
C19orf33, FBXO27, ITPKC, ZNF235, EML2, LOC105372424, ENSG00000278999, PRMT1, KLKP1, TRAPPC12, AC108488.1, AC106875.2, NCOA1, EFR3B, DTNB, ASXL2, ENSG00000227938, CLIP4, C1GALT1C1L, RAB1A, AC012370.1, RAB11FIP5, AC010913.1, C2orf78, ST3GAL5,
NEURL3, LOC105373496, AC011753.2, LINC01823, SFT2D3, ACVR1, AC019197.1, ENSG00000254552, ZSWIM2, INPP1, MPP4, RNU6-474P, ENSG00000233143, DIRC3, MIR6809, CNPPD1, RETREG2, ENSG00000290093, ENSG00000234193, SP100, ENSG00000235013, AC017104.1, LOC102606466, AL133331.1, XPOTP1,
ENSG00000235408, CEBPB-AS1, HSPA13, MIR155, ENSG00000288842, COL6A1, TXNRD2, LINC01637, BHLHE40-AS1, GHRLOS, ENSG00000276678, IQSEC1, RAB5A, EFHB, GPX1, SEMA3B, COL8A1, NXPE3, CIP2A, DZIP3, ENSG00000240766, C3orf52, ENSG00000280042, AC117383.1, ENSG00000285558,
ENSG00000242908, ENSG00000289885, LINC02029, ETV5, BCL6, LRRC15, SH3TC1, CPEB2-DT, WDR19, ENSG00000249207, LIMCH1, ENSG00000283156, ENSG00000290817, SRP72, ENSG00000289393, LOC101928893, AC073840.1, AC104063.1, HERC5, MCUB, ENSG00000251312, ENSG00000288685, SLC7A11, ENSG00000145391, GATB,
TMEM144, AC084871.1, ENSG00000249539, LINC00604, LYSMD3, PAM, ENSG00000250678, LOC105379158, ENSG00000249312, CSF1R, ADAM19, AC008703.1, TTC1, STC2, LINC01411, ENSG00000280139, ENSG00000233937, H2AC4, NEU1, CUTA, TCP11, GLO1, MDFI, CCND3, CNPY3,
ENSG00000287825, ELOVL5, ENSG00000218483, ENSG00000287294, PRDM1, ENSG00000287933, MTCL3, ENSG00000255330, SLC2A12, COX5BP2, LOC124901409, ZC3H12D, GINM1, ULBP2, ULBP3, RNU6-293P, PHF10, AL354892.1, AL354892.2, AGR2, SNORA63, MIR6838, LINC02902, GNAI1, TMEM130,
LOC105375440, COG5, LAMB1, CAV1, AKR1B15, AC083862.2, RNU6-1272P, RNU7-20P, AC099552.5, AC079200.1, RP1L1, LOC101929269, TNFRSF10A, TNFRSF10A-DT, CHRNA6, ENSG00000253186, SDCBP, RPS5P5, AC010834.1, STK3, ANKRD46, YWHAZ, ENSG00000244642, AC037486.1, RN7SKP155,
ENSG00000250727, CASC11, MIR1208, RNU6-246P, AL133410.2, ENSG00000229694, AL158071.4, TRMO, AL499604.1, PALM2AKAP2, RN7SL430P, PAPPA, TRAF1, AL360268.1, AL391056.2, ENSG00000288956, FUBP3, ENSG00000236658, ENSG00000288841, LINC02846, TBL1X, ACOT9, DDX3X, CNEP1R1P1, ACSL4,
ENSG00000232725, AL645608.2, PLEKHG5, KLHDC7A, SLC66A1, AKR7A2, ENSG00000158747, ENSG00000283234, HNRNPR, PNRC2, CLIC4, SH3BGRL3, ZNF683, SYTL1, IFI6, TMEM200B, LAPTM5, ENSG00000215900, RN7SKP16, ZMYM6, ZMYM1, ENSG00000271741, RRAGC, RRAGC-DT, LINC02811,
AL356379.2, RNU6-369P, LINC01144, ENSG00000232467, LOC124900439, NDC1, TTC4, LINC01359, RNA5SP22, SAMD13, ENSG00000267561, GBP3, ENSG00000284637, BCAR3, EPS8L3, ENSG00000273373, UBE2FP3, DCLRE1B, AP4B1, NGF, MIR942, RNVU1-6, ENSG00000233396, AC239799.2, ANP32E,
PIP5K1A, ATP8B2, F11R, NECTIN4, HSPA6, FCRLA, ATF6, ATF6-DT, DDR2, AL356441.1, UCK2, ENSG00000272205, ENSG00000288139, Z97198.1, AL139142.1, RNU6-307P, ENSG00000120341, C1orf220, ARPC5, RNU6-89P, RABIF, AL592146.1, IL20, YOD1, CD34,
AL034351.3, HHAT, DEGS1, LOC101927143, AC099066.1, RPS18P3, AL160004.1, LOC105373223, MAP1LC3C, SMYD3, RPL7AP82, AL390860.1, LOC102724446, ENSG00000289882, IL15RA, LINC00707, ENSG00000285988, ENSG00000279819, ENSG00000288874, DNM1P17, ENSG00000289874, ZNF438, ZEB1, ZEB1-AS1, ENSG00000286694,
AL121748.1, ALOX5, ARHGAP22, AC069079.1, LOC105378305, ENSG00000233805, CISD1, ENSG00000277056, PALD1, ADAMTS14, UNC5B-AS1, CHST3, ENSG00000231471, AC018511.5, LINC00857, GHITM, AL603756.1, AGAP11, ANKRD22, IFIT2, PCGF5, HHEX, EXOC6, MYOF, PLCE1-AS2,
RNU6-1274P, AL355490.2, NANOGP6, RNU6-1231P, RPS15AP29, SH3PXD2A-AS1, ADD3-AS1, MIR4295, TCF7L2, MIR4483, CCDC186, MIR2110, ABLIM1, ATE1, ENSG00000226864, TUBGCP2, ZNF511, ZNF511-PRAP1, SYT8, CD81, AC091564.6, ZBED5, ZBED5-AS1, ENSG00000254670, HPS5,
HTATIP2, C11orf91, CD44, CD44-DT, MDK, AC090559.2, ENSG00000280010, TMEM138, LINC02733, AHNAK, PLAAT3, RTN3, NAA40, FLRT1, AP000721.2, CAPN1, CAPN1-AS1, ENSG00000279243, AP000769.6, ENSG00000290061, MALAT1, ENSG00000278217, TOP6BL, PITPNM1, TCIRG1,
MIR3165, UVRAG, TAF1D, AP003027.1, AP003123.1, CFAP68, FDXACB1, ENSG00000258529, RNU7-187P, REXO2, BCL9L, MIR4492, ENSG00000263873, AP001977.1, UBASH3B, ETS1, SNX19, NTM-AS3, ZNF384, ENSG00000289303, C1RL, C1RL-AS1, NECAP1, ZNF705A, GPRC5D-AS1,
ARHGDIB, SPX, AC012150.2, ENSG00000274293, CPNE8, ENSG00000260943, LRRK2, LINC01779, PPHLN1, SLC38A1, ENDOU, ENSG00000257763, MIR1293, ATG101, KRT5, RARG, RDH5, R3HDM2, CDK4, RASSF3, MIR548C, MIR548Z, RNA5SP362, AC073530.1, ENSG00000251301,
MDM2, RAB21, AC130415.1, ENSG00000257894, ENSG00000258179, AC010201.1, MIR5700, TMCC3, RPL9P24, GLT8D2, C12orf75-AS1, AC011595.2, AC026765.2, AC078880.4, SRSF9, RNF10, LOC128071547, LOC124903135, C1QTNF9, SLC46A3, ENSG00000232117, DCLK1, ENSG00000271216, ENSG00000230731, TSC22D1,
LINC00563, ENSG00000176124, CCDC70, ENSG00000223880, ENSG00000286334, IPO5, ENSG00000287330, ITGBL1, AL445649.1, ENSG00000227248, ENSG00000229938, AL161668.1, TRAC, ENSG00000280129, GMPR2, NEDD8, NEDD8-MDP1, DHRS1, NOP9, KHNYN, CBLN3, AL355112.1, NPAS3, LINC00640, LINC02331,
PSMA3, RHOJ, RAD51B, AC005280.2, ENSG00000285006, ACOT2, LOC100419503, ENSG00000259687, LINC01629, ENSG00000289347, SPTLC2, OTUB2, SNORD114-5, LOC124903418, SNORD114-29, AL355836.2, KLC1, ADSS1, GPR132, IGHV4-80, ACTC1, GJD2-DT, NUTF2P6, ENSG00000261635, ENSG00000251161,
ENSG00000258461, ZNF106, RN7SL487P, RPL32P30, CYP19A1, TMOD3, MAPK6, MAPK6-DT, WDR72, NEDD4, POLR2M, ENSG00000278513, SLTM, GCNT3, MIR422A, SNAPC5, MIR4512, SMASR, LOC105370873, UACA, ENSG00000235420, PKM, CD276, PRMT2IP, ENSG00000278991,
BCL2A1, BTBD1, MIR4515, ENSG00000259404, ENSG00000259609, ENSG00000291062, ENSG00000286505, AKAP13, RHCG, UNC45A, NR2F2-AS1, ARRDC4, FAM169BP, MIR5587, NHERF2, ECI1, LITAF, AC009152.6, AC005632.3, AC008870.1, PLK1, ITGAX, AC093520.1, AC026471.4, ADCY7,
ENSG00000279030, CFAP69P1, NDRG4, ENSG00000260068, ENSG00000280163, FHOD1, AC020978.6, ENSG00000279621, SLC7A6, RNA5SP429, AC099314.1, AC012321.1, ENSG00000221514, CHST4, VN2R10P, HSD17B2, AC099506.3, GSE1-AS1, AC092127.1, AC093519.2, ENSG00000289423, AC126696.1, ENSG00000224888, ENSG00000287351, DBNDD1,
DRC4, ENSG00000262708, ENSG00000263017, SGSM2, ARRB2, ENSG00000227495, LOC105371509, PITPNM3, SPICP3, ENSG00000279812, CNTROB, ENSG00000263648, CDRT8, SNHG29, ENSG00000277108, LINC01563, SPAG5, ENSG00000227543, RNU6-1034P, CORO6, NSRP1, AC104984.2, hsa-mir-423, MIR423, MIR3184,
MIR193A, AC003101.2, RHOT1, LNCMB1, AC005899.8, DUSP14, SYNRG, AC243585.2, ARHGAP23, LOC101929494, RARA, LOC105371773, KRTAP2-4, ENSG00000267765, AARSD1, MIR6782, WNT3, AC027801.3, DLX4, TMEM100, AKAP1, AKAP1-DT, AC015845.2, ENSG00000278863, TUBD1,
ENSG00000264057, SOX9, SOX9-AS1, HID1, AC005837.4, LOC400622, SOCS3, SOCS3-DT, AP001178.3, LOC105371956, EMILIN2, ENSG00000289061, SS18, CDH2-AS1, ENSG00000280365, EPG5, SNORD58A, LINC01929, TCF4, ENSG00000252284, ENSG00000267597, CCDC102B, ENSG00000264845, ENSG00000265946, AC027575.2,
FGF22, TMEM259, DAPK3, SNORD37, NDUFA11, ENSG00000267740, RFX2-AS1, C3, AC008742.1, PDE4A, MIR199A1, JUNB, ZSWIM4, AP1M1, AC020911.3, ENSG00000279172, PGPEP1, AC092067.1, ZNF276-AS1, DMKN, AC092295.1, ZNF260, ENSG00000288919, RABAC1, DEDD2,
SMG9, TRAPPC6A, BLOC1S3, FOSB, PNKP, PPP2R1A, HPCAL1, AC092687.2, AC023137.1, ENSG00000224361, AGBL5, YPEL5, VIT, SRSF7, GEMIN6, FBXO11, LOC100506235, STON1-GTF2A1L, USP34, USP34-DT, RPS20P9, ENSG00000288932, LOC105374780, ENSG00000214533, LINC01812,
ANTXR1, SNRNP27, MXD1, NAGK, AC007881.3, STAMBP, INO80B, INO80B-WBP1, CAPG, SFTPB, KDM3A, AC092168.2, MRPS9-AS1, AC005040.2, GCC2, GCC2-AS1, PAX8-AS1, LINC01191, TMEM37, PLEKHB2, HNMT, ENSG00000228236, LINC01818, AC104777.1, TNFAIP6,
RIF1, FAP, MYO3B, WIPF1, ENSG00000234595, NCKAP1, SATB2, SATB2-AS1, CDK15, FASTKD2, MDH1B, AC083900.1, RNA5SP118, AC072062.1, AC012462.2, LINC01963, SMARCAL1, ENSG00000235042, GPBAR1, ENSG00000224826, SCYGR1, GIGYF2, RNU6-107P, NSFL1C, AL354824.1,
ENSG00000236542, NOL4L, MAPRE1, ENSG00000231034, MROH8, LBP, SACK1D, ZHX3, SERINC3, PI3, CEBPB, ADNP, ADNP-AS1, ADRM1, UCKL1, AJ009632.2, ADAMTS1, ENSG00000232855, LINC00161, LTN1, BACH1-IT1, ENSG00000238220, LINC00160, ENSG00000205622, ZBTB21,
ZNF295-AS1, TFF1, NDUFV3, AJ011931.1, LOC101928796, AP001476.3, CRKL, IGLVI-42, RSPH14, RAB36, SNRPD3, GUCD1, GGT1, AL008638.3, XBP1, SMTN, TRIOBP, CSNK1E, RPL3, SNORD43, ATF4, TMA7B, JTBP1, LOC124905143, MIR6821,
MOV10L1, ARL8B, BTD, ENSG00000223899, XIRP1, ZBTB47, ENSG00000232455, LZTFL1, CXCR6, LRRC2, TREX1, SLC26A6, IP6K2, TWF2-DT, STAB1, ENSG00000279144, LRTM1, ENSG00000240708, DNASE1L3, ADAMTS9-AS2, SLC25A26, MITF, SAMMSON, FAM86DP, LINC02018,
CLDND1, CLDND1-AS1, ENSG00000285635, LINC00973, LINC00901, ENSG00000274732, ZNF148, ENSG00000289324, FAM86JP, LINC02614, ENSG00000288769, RAB7A, ENSG00000250129, AMOTL2, AC096992.2, ENSG00000286396, EEF1A1P45, WWTR1, AC117386.2, LOC105374171, AC026316.2, ENSG00000287899, RPL8P4, RNU6-681P, AC007953.1,
LOC124906348, AC084211.1, MCCC1, PSMD2, FETUB, SDHAP2, LINC00885, ENSG00000289219, NAA50P2, IDUA, FAM193A, AL121750.1, PSAPL1, RNA5SP155, CLNK, MED28, MED28-DT, MIR218-1, SOD3, LOC124900886, LNX1, CRACD, FTLP10, UGT2A3, JCHAIN,
RUFY3, BMP2K, ANTXR2, FGF5, ENSG00000249262, ENSG00000249755, AC104785.1, RPL21P49, TET2, PPA2, GSTCD, ANK2, ARSJ, USP53, ENSG00000178636, ENSG00000289869, ENSG00000280352, RNU6-531P, USP38, USP38-DT, RN7SL446P, TRIM2, RAPGEF2, LINC02275, SPATA4,
MYO10, LINC02217, AGXT2, HSPB3, ESM1, ENSG00000250961, LINC03123, LOC124900212, ENSG00000248846, NSA2, GFM2, F2RL2, VCAN-AS1, CAST, AC020900.1, FER, NREP, DMXL1, ENSG00000249494, ENSG00000250602, IL4, PPP2CA, MIR3661, ENSG00000272772, ENSG00000250564,
AC106791.2, ENSG00000280987, SNHG4, PROB1, UBE2D2, PSD2-AS1, DIAPH1, ENSG00000228737, ARAP3, ENSG00000289478, RBM27, RBM27-POU4F3, SH3TC2, MIR584, SH3TC2-DT, CSNK1A1, RNU6-588P, RBM22, RNA5SP197, STK10, CPLX2, PDLIM7, N4BP3, HNRNPH1, GMDS,
GMDS-DT, FARS2-AS1, GCNT2, RNU6-263P, E2F3, KIAA0319, KATNBL1P5, H2BC5, ENSG00000289117, PPP1R18, DDR1, MUC22, MICA, CFB, CDKN1A, DINOL, MIR4462, HSP90AB1, RCAN2, ENSG00000164393, EEF1A1, ENSG00000289988, AL357514.1, ENSG00000289925, LINC02534,
DSE, GJA1, HSF2, TMEM244, AL355581.1, SAMD3, TMEM200A, ENSG00000230533, ENSG00000289045, ENSG00000285991, ZBTB2, CNKSR3, LOC101928868, RSPH3, TAGAP-AS1, ENSG00000286805, RNU6-730P, THBS2, MIR589, RPA3, HDAC9, GPNMB, ENSG00000253552, AC007350.1, ENSG00000106540,
AC004837.3, COA1, MRPS24, LOC730338, ELN-AS1, ENSG00000281008, AC005008.2, AC000065.2, ZSCAN25, SRPK2, DOCK4, ZNF277, ENSG00000243243, RNA5SP240, RNA5SP241, AKR1B10, PTN, TPK1, CHPF2, GALNT11, ASAH1, ENSG00000245281, LOC124900256, BIN3, TNFRSF10B-AS1,
NEFM, PPP2R2A, GSR, AC124067.2, ERLIN2, LOC102723701, THAP1, ENSG00000286837, RNA5SP531, ENSG00000286878, YTHDF3, ENSG00000270673, AC084082.1, SLCO5A1, SLCO5A1-AS1, ENSG00000253173, EYA1, PKIA-AS1, MRPS28, ENSG00000275103, TRIQK, AC084346.1, MATN2, AP001330.4, NACA4P,
RPL5P24, AC025370.1, CTHRC1, MYC, AC103718.1, LOC124902026, PTK2, JRK, ENSG00000255050, RPL12P25, KANK1-AS1, AL513412.1, ENSG00000288876, TTC39B, BNC2-AS1, ADAMTSL1, RIGI, AL589642.2, NFX1, AQP3, CA9, HRCT1, ENSG00000288571, CYP1D1P, GCNT1,
RPS20P25, AL161447.2, ENSG00000288903, SHC3, MIR6081, PRXL2C, RNU6-1039P, SUSD1, ENSG00000225513, TLR4, ENSG00000285082, DAB2IP, LHX6, ENSG00000229582, SURF6, RNU6ATAC, DIPK1B, SNORA17B, ENTPD2, TOR4A, MT-TT, MT-TP, CRLF2, ENSG00000169084, ZBED1,
BX842570.1, GEMIN8, BMX, PIR, USP9X, KDM6A, SLC35A2, MAGIX, ENSG00000224556, KDM5C, RNU6-394P, ENSG00000224208, RAB40A, PLS3, STAG2, SMIM10, ENSG00000284994, FHL1, RPL10, AC245140.2, PLEKHN1, AGRN, MIB2, AL691432.2, CDK11A,
ENSG00000227775, ENSG00000233542, LINC01345, ENSG00000233304, KCNAB2, HES2, ENSG00000238290, SLC45A1, ENSG00000232208, ENSG00000232663, SPSB1, CTNNBIP1, UBE4B, TARDBP, FBXO44, MAD2L2, RNU6ATAC18P, KAZN, TMEM51, TMEM51-AS1, FHAD1, RPL22P3, SDHB, ARHGEF10L, MUL1,
HSPE1P27, EPHB2, ENSG00000261326, ENSG00000232482, ASAP3, GALE, AL590609.3, SLC9A1, SESN2, AL357500.1, LOC400748, RN7SL371P, ENSG00000237329, TINAGL1, ENSG00000229167, AL354919.1, AL136115.1, EIF3I, TMEM234, FAM167B, HDAC1, RBBP4, TSLIG1, SYNC, NHSL3,
C1orf216, AIRIM, INPP5B, GJA9, ENSG00000274944, ENSG00000235549, RNA5SP44, MFSD2A, RLF, ZFP69B, SLFNL1, SLC2A1, SLC2A1-DT, CFAP144, ELOVL1, ENSG00000288772, ARTN, RNU5F-1, SNORD46, SNORD38A, TMEM69, EFCAB14-AS1, CDKN2C, RNA5SP48, RPS13P2,
GLIS1, YIPF1, TCEANC2, TMEM59, LINC02784, AC096536.3, DHCR24, ENSG00000233203, AC096536.2, AC093424.1, ENSG00000238242, ROR1-AS1, C1orf141, GADD45A, AL691520.1, ZRANB2-DT, ENSG00000224493, ENSG00000233333, MGC27382, TTLL7, AC104169.1, GTF2B, LRRC8B, AL596214.1, LINC01787,
DPYD-AS2, AL445928.2, AL589990.1, AC099670.3, S1PR1, RNPC3, RNPC3-DT, NTNG1, ENSG00000289612, AL359258.2, AL356488.2, SCARNA2, GNAT2, ENSG00000235045, CSF1, RBM15, RBM15-AS1, LAMTOR5, LAMTOR5-AS1, LRIF1, AL360270.3, ENSG00000234020, ENSG00000226419, BCL2L15, BCAS2,
NRAS, LOC105378933, AL139420.2, GAPDHP74, SEC22B, GPHRA, NBPF25P, HJV, ENSG00000180867, ACP6, H2AC20, H2BC21, OTUD7B, MRPS21, ENSG00000203804, ENSG00000289457, RN7SL600P, CTSK, AL590133.1, GABPB2, CDC42SE1, TIPE2, PSMB4, AL589765.7, C2CD4D,
ENSG00000234614, CREB3L4, AL358472.3, UBAP2L, LTAP1, FDPS, ASH1L, KHDC4, BGLAP, GLMP, MIR9-1HG, ENSG00000289593, AL590666.3, NTRK1, LRRC71, LINC02772, AIM2, LINC01133, LOC124904441, USF1, ENSG00000289121, MPZ, RGS4, RGS5, LOC127814295,
LRRC52-AS1, LINC01363, ENSG00000227722, ENSG00000229612, AL135926.2, AL031726.2, ATP1B1, SLC19A2, Z99572.1, ENSG00000227177, MRPS14, AL137796.1, ENSG00000229407, AL390718.1, ENSG00000289573, LINC01686, ENSG00000289099, RGL1, SWT1, TRMT1L, IVNS1ABP, ENSG00000273004, LINC01036, AL691515.2, AL357793.1,
ENSG00000228167, ENSG00000229747, KIF14, CSRP1, RNU6-501P, ENSG00000229652, ETNK2, PLEKHA6, MDM4, AC096675.1, TMCC2, ENSG00000224260, CAMK1G, AL022397.1, NTRAS, ATF3, ESRRG, LINC00210, LYPLAL1, LYPLAL1-DT, ENSG00000228536, LINC02257, RNU6-1008P, TMEM63A, ACBD3,
GUK1, COG2, MIR1182, SIPA1L2, AL122008.1, AL160408.2, LINC01132, ENSG00000286263, AL139161.1, AL359764.2, ENSG00000213026, ENSG00000272865, HNRNPU, BX323046.1, SMYD3-AS1, AL390728.5, PITRM1, AL139280.2, LINC02669, ENSG00000229672, LOC124900291, ENSG00000205488, AL732437.1, TASOR2, PFKFB3,
PFKFB3-AS1, ENSG00000238266, LINC00706, ENSG00000285845, CELF2, RN7SL198P, BEND7, STAM, STAM-DT, SKIDA1, ENSG00000277563, ENSG00000228667, ENSG00000289350, ENSG00000284951, RNU6-1067P, ENSG00000232624, AL359546.1, LOC124906892, ENSG00000237797, ARHGAP12, HMGB1P7, ENSG00000226412, LINC01518, BMS1, ZNF239,
ZFAND4, HMGB1P50, MIR605, DKK1, PRKG1-AS1, ENSG00000232115, FAM13C, AL592430.1, SRGN, RNU6-833P, BMS1P4-AGAP5, GLUD1P3, BMS1P4, ENSG00000290737, SEC24C, LOC124902453, SFTPA2, TMEM254, ENSG00000230091, PRXL2A, GRID1-AS2, LDB3, ENSG00000270874, RNU1-19P, STAMBPL1,
LIPA, FGFBP3, FGFBP3-AS1, ENSG00000234724, ABCC2, ERLIN1, CHUK, ENSG00000227492, BLOC1S2, SLF2, AL138762.1, PDZD7, KAZALD1-DT, POLL, DPCD, NPM3, GBF1, NFKB2, BORCS7, ENSG00000270316, AL358790.1, PCGF6, CALHM3, SFR1, LOC105378482,
MIR4680, HABP2, NRAP, LOC101927692, RNU6-1090P, FAM204A, AL139407.1, ENSG00000228485, RNU6-728P, MIR3941, AL162274.1, PWWP2B, ENSG00000224758, RPL5P28, ENSG00000289568, TSPAN4, IFITM10, STIM1, TRIM34, SMPD1, OR6A2, SYT9-AS1, NLRP10, TMEM41B, AC132192.1,
ZNF143, ZNF143-AS1, RPL23AP65, RPL21P97, SBF2-AS1, RNF141, IRAG1-AS1, EIF4G2, LOC101928053, GALNT18, BTBD10, ENSG00000240454, COPB1, C11orf58, NUCB2, SAAL1, ENSG00000255254, UEVLD, ENSG00000256282, SPTY2D1, BBOX1, KIF18A, METTL15, ARL14EP, ARL14EP-DT,
DCDC1, DEPDC7, FBXO3, ENSG00000220204, PAMR1, TRIM44, ENSG00000255109, CD82, AC010768.2, AC018716.2, DGKZ, F2, PACSIN3, PSMC3, MIR3161, LINC02735, ENSG00000273255, RTN4RL2, ENSG00000254853, AP003557.2, ZFP91, ENSG00000255073, ENSG00000289621, PATL1, TMEM109,
ENSG00000256196, RNU6-933P, TMEM216, INCENP, AP002793.1, ROM1, EML3, LRRN4CL, NXF1, LGALS12, ENSG00000270269, ZFTA, MARK2, TRPT1, CCDC88B, SNX15, SYVN1, ENSG00000278050, ENSG00000278144, LTBP3, ENSG00000279093, ENSG00000290026, RBM4B, SPTBN2, SYT12,
ENSG00000179038, POLD4, AIP, CHKA, ENSG00000255236, C11orf24, LOC105369363, LRP5, MRGPRF, MYEOV, ENSG00000255606, PPFIA1, ENSG00000289074, SHANK2, RNF121, XNDC1N, XNDC1N-ZNF705EP-ALG1L9P, ENSG00000255672, LINC01537, ARAP1, STARD10, PAAF1, ENSG00000286943, ENSG00000255507, LINC02761,
ENSG00000224829, CLNS1A, PRCP, DDIAS, LINC02951, ENSG00000250257, CREBZF, RNU6-560P, MIR6755, ENSG00000280307, ENSG00000279304, SMCO4, IZUMO1R, ENSG00000270689, CEP126, CFAP300, BIRC2, ENSG00000288833, MMP1, MMP3, MMP12, ENSG00000289383, RNU6-277P, MIR4491, PPP2R1B,
ENSG00000254450, DIXDC1, ENSG00000254638, PTS, ENSG00000256972, AP000465.1, APOA5, AP000757.2, AP000941.1, CXCR5, NLRX1, USP2-AS1, ARHGEF12, BLID, OR8D1, OR8Q1P, MSANTD2, MSANTD2-AS1, SLC37A2, VSIG10L2, RPUSD4, SIRAL1, FOXRED1, SRPRA, TIRAP,
MIR6090, ETS1-AS1, MIR8052, LINC02873, AP002856.2, LOC100419058, SLC6A13, LOC105369595, RAD52, AC005343.1, TEAD4, AC006063.2, AC005906.2, SCNN1A, LTBR, PTMS, LAG3, DSTNP2, C1S, PEX5, AC018653.1, FOXJ2, C3AR1, ENSG00000256004, AC006581.1,
KLRD1, YBX3, SMIM10L1, AC134349.1, LRP6, BORCS5, LOH12CR2, GSG1, ENSG00000289766, LOC105369668, AC092112.1, H4C16, PLEKHA5, AC019209.2, RASSF8, RASSF8-AS1, ITPR2, CCDC91, AC022364.1, ENSG00000226472, ENSG00000290531, BICD1, BICD1-AS1, RPL7AP74, YAF2,
ZCRB1, AC117498.1, DDX23, RND1, DDN, DDN-AS1, DHH-AS1, TMBIM6, BCDIN3D, SMARCD1, AC008121.2, CELA1, ENSG00000257402, KRT4, EIF4B, SP1, TARBP2, AC023509.3, ENSG00000285692, CBX5, HNRNPA1, ENSG00000289154, ENSG00000257477, TMT1B, RAB5B,
ESYT1, AC034102.6, PAN2, ENSG00000274823, PTGES3, HSD17B6, GLI1, CYP27B1, METTL1, EEF1AKMT3, PPM1H, AC020611.2, GNS, LOC105369187, ENSG00000256083, RPL21P18, AC078777.1, ENSG00000257818, YEATS4, ATXN7L3B, AC025257.1, GLIPR1L1, AC121761.2, ENSG00000257497, SNRPGP20,
AC074031.1, RASSF9, ENSG00000289384, ATP2B1, ATP2B1-AS1, AC084365.1, LINC02823, BTG1, ENSG00000245904, ENSG00000257345, LOC105369911, MIR4495, TMPO, TMPO-AS1, SLC25A3, NR1H4, AC010205.1, NUP37, PARPBP, PMCH, ENSG00000281344, AC025265.2, UQCC6, MIR3922, AC089985.1,
APPL2, AC078874.1, MTERF2, CORO1C, AC007637.1, ALDH2, AC026367.2, BICDL1, AC069209.1, AC069209.2, ENSG00000286586, ENSG00000257097, CLIP1, ENSG00000289831, RSRC2, KNTC1, CCDC62, ARL6IP4, ENSG00000178882, ENSG00000279087, ENSG00000256494, ENSG00000256128, AC079949.3, ENSG00000279993, SNORA49,
ENSG00000280311, CHFR, ENSG00000236617, ZNF605, LOC124903064, TPTE2-AS1, IFT88, LOC105370103, C1QTNF9B, RNF6, USP12, ENSG00000230641, RNY1P1, LINC00572, KATNAL1, LINC00426, FRY, STARD13, AL627232.1, ENSG00000288767, ENSG00000215486, LINC00547, XTBD1P3, ENSG00000288542, ENSG00000233821,
NRAD1, AL359706.1, ENSG00000223724, CAB39L, ENSG00000273541, GUCY1B2, SERPINE3, RNY1P6, NEK3, PCDH17, ENSG00000288765, RNU7-88P, MIR548X2, AL159972.1, COMMD6, ENSG00000261553, LINC00561, SCEL, RNU6-67P, SLITRK6, AL445223.1, GPR183, ENSG00000234354, MIR2681, AL138701.2
